Organism: Caenorhabditis elegans
Source: Alliance of Genome Resources disease annotations
Evidence codes: IEA electronic annotation

Associated genes (48):
- cri-2 (Putative metalloproteinase inhibitor tag-225): marker via orthology, IEA based on Timp4 (Rno)
- ctl-1 (Catalase-2): implicated via orthology, IEA based on Cat (Rno)
- ctl-2 (Peroxisomal catalase 1): implicated via orthology, IEA based on Cat (Rno)
- ctl-3 (Catalase): implicated via orthology, IEA based on Cat (Rno)
- cyp-23A1 (CYtochrome P450 family): implicated via orthology, IEA based on CYP2C8 (Hsa), CYP2J2 (Hsa)
- cyp-33A1 (CYtochrome P450 family): implicated via orthology, IEA based on CYP2C8 (Hsa), CYP2J2 (Hsa)
- cyp-33B1 (CYtochrome P450 family): implicated via orthology, IEA based on CYP2C8 (Hsa), CYP2J2 (Hsa)
- cyp-33C1 (CYtochrome P450 family): implicated via orthology, IEA based on CYP2C8 (Hsa), CYP2J2 (Hsa)
- cyp-33C11 (CYtochrome P450 family): implicated via orthology, IEA based on CYP2C8 (Hsa), CYP2J2 (Hsa)
- cyp-33C12 (CYtochrome P450 family): implicated via orthology, IEA based on CYP2C8 (Hsa), CYP2J2 (Hsa)
- cyp-33C2 (CYtochrome P450 family): implicated via orthology, IEA based on CYP2C8 (Hsa), CYP2J2 (Hsa)
- cyp-33C3 (CYtochrome P450 family): implicated via orthology, IEA based on CYP2C8 (Hsa), CYP2J2 (Hsa)
- cyp-33C4 (CYtochrome P450 family): implicated via orthology, IEA based on CYP2C8 (Hsa), CYP2J2 (Hsa)
- cyp-33C5 (CYtochrome P450 family): implicated via orthology, IEA based on CYP2C8 (Hsa), CYP2J2 (Hsa)
- cyp-33C6 (CYtochrome P450 family): implicated via orthology, IEA based on CYP2C8 (Hsa), CYP2J2 (Hsa)
- cyp-33C7 (CYtochrome P450 family): implicated via orthology, IEA based on CYP2C8 (Hsa), CYP2J2 (Hsa)
- cyp-33C8 (CYtochrome P450 family): implicated via orthology, IEA based on CYP2C8 (Hsa), CYP2J2 (Hsa)
- cyp-33C9 (CYtochrome P450 family): implicated via orthology, IEA based on CYP2C8 (Hsa), CYP2J2 (Hsa)
- cyp-33D1 (CYtochrome P450 family): implicated via orthology, IEA based on CYP2C8 (Hsa), CYP2J2 (Hsa)
- cyp-33D3 (CYtochrome P450 family): implicated via orthology, IEA based on CYP2C8 (Hsa), CYP2J2 (Hsa)
- cyp-33E1 (CYtochrome P450 family): implicated via orthology, IEA based on CYP2C8 (Hsa), CYP2J2 (Hsa)
- cyp-33E2 (CYtochrome P450 family): implicated via orthology, IEA based on CYP2C8 (Hsa), CYP2J2 (Hsa)
- cyp-34A1 (CYtochrome P450 family): implicated via orthology, IEA based on CYP2C8 (Hsa), CYP2J2 (Hsa)
- cyp-34A10 (CYtochrome P450 family): implicated via orthology, IEA based on CYP2C8 (Hsa), CYP2J2 (Hsa)
- cyp-34A2 (CYtochrome P450 family): implicated via orthology, IEA based on CYP2C8 (Hsa), CYP2J2 (Hsa)
- cyp-34A5 (CYtochrome P450 family): implicated via orthology, IEA based on CYP2C8 (Hsa), CYP2J2 (Hsa)
- cyp-34A6 (CYtochrome P450 family): implicated via orthology, IEA based on CYP2C8 (Hsa), CYP2J2 (Hsa)
- cyp-34A7 (CYtochrome P450 family): implicated via orthology, IEA based on CYP2C8 (Hsa), CYP2J2 (Hsa)
- cyp-34A8 (CYtochrome P450 family): implicated via orthology, IEA based on CYP2C8 (Hsa), CYP2J2 (Hsa)
- cyp-34A9 (CYtochrome P450 family): implicated via orthology, IEA based on CYP2C8 (Hsa), CYP2J2 (Hsa)
- cyp-35A1 (CYtochrome P450 family): implicated via orthology, IEA based on CYP2C8 (Hsa), CYP2J2 (Hsa)
- cyp-35A2 (CYtochrome P450 family): implicated via orthology, IEA based on CYP2C8 (Hsa), CYP2J2 (Hsa)
- cyp-35A3 (CYtochrome P450 family): implicated via orthology, IEA based on CYP2C8 (Hsa), CYP2J2 (Hsa)
- cyp-35A4 (CYtochrome P450 family): implicated via orthology, IEA based on CYP2C8 (Hsa), CYP2J2 (Hsa)
- cyp-35A5 (CYtochrome P450 family): implicated via orthology, IEA based on CYP2C8 (Hsa), CYP2J2 (Hsa)
- cyp-35B1 (CYtochrome P450 family): implicated via orthology, IEA based on CYP2C8 (Hsa), CYP2J2 (Hsa)
- cyp-35B2 (CYtochrome P450 family): implicated via orthology, IEA based on CYP2C8 (Hsa), CYP2J2 (Hsa)
- cyp-35B3 (CYtochrome P450 family): implicated via orthology, IEA based on CYP2C8 (Hsa), CYP2J2 (Hsa)
- cyp-35C1 (CYtochrome P450 family): implicated via orthology, IEA based on CYP2C8 (Hsa), CYP2J2 (Hsa)
- cyp-35D1 (putative cytochrome P450 cyp-35D1): implicated via orthology, IEA based on CYP2C8 (Hsa), CYP2J2 (Hsa)
- cyp-36A1 (putative cytochrome P450 CYP36A1): implicated via orthology, IEA based on CYP2C8 (Hsa), CYP2J2 (Hsa)
- dach-1 (CYtochrome P450 family): implicated via orthology, IEA based on CYP2C8 (Hsa), CYP2J2 (Hsa)
- hsp-1 (Heat shock protein hsp-1): implicated via orthology, IEA based on HSPA8 (Hsa)
- K03B8.6 (uncharacterized protein): implicated via orthology, IEA based on Mmp9 (Rno)
- zmp-2 (Matrix metalloproteinase-B): implicated via orthology, IEA based on Mmp9 (Rno)
- zmp-3 (Matrix metalloproteinase-C): implicated via orthology, IEA based on Mmp9 (Rno)
- zmp-5 (Peptidase metallopeptidase domain-containing protein): implicated via orthology, IEA based on Mmp2 (Rno)
- zmp-6 (Peptidase metallopeptidase domain-containing protein): marker via orthology, IEA based on Mmp7 (Rno)

Further genes annotated to more specific terms (32):
asp-1, gspd-1, asp-18, skpo-1, mbk-1, mthf-1, pvf-1, ntr-1, cyd-1, asp-15, asp-12, asp-5, mlt-7, ntr-2, asp-16, asp-7, nhx-3, skpo-2, unc-43, asp-17, nhx-1, Y105C5A.24, rsp-3, asp-4, acn-1,
nrfl-1, nhx-9, lam-3, pbo-4, asp-3, nhx-6, nhx-2

Disease: renal hypertension
Persistent high BLOOD PRESSURE due to KIDNEY DISEASES, such as those involving the renal parenchyma, the renal vasculature, or tumors that secrete RENIN.
Identifier: DOID:1073
Parent terms: is a secondary hypertension; is a kidney disease
Child terms with annotated genes: malignant hypertensive renal disease (5); benign hypertensive renal disease (1); nephrosclerosis (2); renovascular hypertension (29)
